molybdopterin-synthase adenylyltransferase activity
Caenorhabditis elegans, Gene Ontology annotations

Catalysis of the reaction: ATP [molybdopterin-synthase sulfur-carrier protein]-Gly-Gly = diphosphate [molybdopterin-synthase sulfur-carrier protein]-Gly-Gly-AMP.

Identifier: GO:0061605
Parent terms: is a adenylyltransferase activity
Aspect: molecular function
Evidence codes: IEA electronic annotation

Genes annotated directly (1):
- moc-3 (Molybdopterin-synthase sulfurtransferase): enables, IEA
